Organism: Macaca mulatta
Source: Gene Ontology annotations
Aspect: molecular function
Evidence codes: IEA electronic annotation

Genes annotated directly (1):
- BAZ1B (bromodomain adjacent to zinc finger domain 1B): enables, IEA

GO term: histone H2AXY142 kinase activity
Catalysis of the reaction: histone H2AX-tyrosine (position 142) + ATP = (histone H2AX-phosphotyrosine (position 142) + ADP. This reaction is the addition of a phosphate group to the serine residue at position 142 of histone variant H2AX.
Identifier: GO:0140801
Synonyms: gamma-H2AX-S142 kinase activity; histone H2AX-Y142 kinase activity; histone kinase activity (H2AX-Y142 specific)
Parent terms: is a protein tyrosine kinase activity; is a histone H2AX kinase activity
